Disease: mucopolysaccharidosis type IIIA
Species: Drosophila melanogaster
Database: Alliance of Genome Resources disease annotations
Description: A mucopolysaccharidosis III characterized by severe clinical manifestation and earlier age of onset compared to other forms of mucopolysaccharidosis III that has material basis in homozygous or compound heterozygous mutation in the SGSH gene on chromosome 17q25.3.
Identifier: DOID:0111395
Synonyms: heparan sulfamidase deficiency; MPS 3 A; MPS3A; MPS III A; MPS IIIA; MPSIIIA
Parent terms: is a autosomal recessive disease; is a mucopolysaccharidosis III
Evidence codes: IEA electronic annotation

Associated genes (1):
- Sgsh (N-sulfoglucosamine sulfohydrolase): implicated, CEA (P{GD1578}unspecified) PMID:29408731; CEA (P{KK101207}unspecified) PMID:29408731 | implicated via orthology, IEA based on SGSH (Hsa)
